negative regulation of seed germination
Arabidopsis thaliana, Gene Ontology annotations

Any process that stops, prevents, or reduces the frequency, rate or extent of seed germination.

Identifier: GO:0010187
Synonyms: down regulation of seed germination; down-regulation of seed germination; downregulation of seed germination
Parent terms: is a regulation of seed germination; is a negative regulation of post-embryonic development
Regulates: negatively regulates seed germination
Aspect: biological process
Evidence codes: IBA biological aspect of ancestor; IEP expression pattern; IGI genetic interaction; IMP mutant phenotype

Genes annotated directly (26):
- ABI5 (Basic-leucine zipper (bZIP) transcription factor family protein): acts upstream of or within, IMP PMID:18941053
- ADAP (ARIA-interacting double AP2 domain protein): acts upstream of or within, IMP PMID:19390821
- ARIA (ARM repeat protein interacting with ABF2): acts upstream of or within, IMP PMID:15516505 | involved in, IBA
- AT1G22190 (Integrase-type DNA-binding superfamily protein): involved in, IMP PMID:35351902
- AT1G36060 (Integrase-type DNA-binding superfamily protein): involved in, IMP PMID:35351902
- AT1G55660 (FBD, F-box and Leucine Rich Repeat domains containing protein): acts upstream of or within, IMP PMID:33218620
- AT2G23070 (Protein kinase superfamily protein): acts upstream of or within, IGI with CKA3, CKA2, CKA1 PMID:26025542
- AT4G20350 (oxidoreductase): involved in, IMP (happens during response to salt stress; happens during response to cold; happens during response to abscisic acid) PMID:32933187
- AT4G35160 (O-methyltransferase family protein): acts upstream of or within, IMP PMID:33811388
- CGA1 (cytokinin-responsive gata factor 1): acts upstream of or within, IEP PMID:20844019
- DSEL (alpha/beta-Hydrolases superfamily protein): involved in, IMP PMID:21477884
- GNC (GATA type zinc finger transcription factor family protein): acts upstream of or within, IEP PMID:20844019
- HDA9 (histone deacetylase 9): acts upstream of or within, IMP PMID:25146719
- HSC70-1 (heat shock cognate protein 70-1): acts upstream of or within, IMP PMID:21586649
- HSP81-2 (heat shock protein 81-2): acts upstream of or within, IMP PMID:21586649
- MAX2 (RNI-like superfamily protein): acts upstream of or within, IMP PMID:24198318
- MCT1 (MEI2 C-terminal RRM only like 1): acts upstream of or within, IMP PMID:27771580
- NSI (nuclear shuttle interacting): acts upstream of or within, IMP PMID:33811388
- PIL5 (phytochrome interacting factor 3-like 5): acts upstream of or within, IMP PMID:16303558
- PME3 (pectin methylesterase 3): involved in, IMP PMID:28375469
- RGL2 (RGA-like 2): acts upstream of or within, IMP PMID:11877383
- SGT1B (phosphatase-like protein): acts upstream of or within, IMP PMID:21586649
- SOM (Zinc finger C-x8-C-x5-C-x3-H type family protein): acts upstream of or within, IMP PMID:18487351
- SPT (basic helix-loop-helix (bHLH) DNA-binding superfamily protein): acts upstream of or within, IMP PMID:16303558
- TAP46 (2A phosphatase associated protein of 46 kD): involved in, IMP PMID:24357600
- UNE10 (basic helix-loop-helix (bHLH) DNA-binding superfamily protein): acts upstream of or within, IMP PMID:31732705
